# protein-hormone receptor activity

Organism: Homo sapiens
Source: Gene Ontology annotations
Aspect: molecular function
Evidence codes: IDA direct assay; IEA electronic annotation; ISS sequence or structural similarity

Combining with a protein hormone to initiate a change in cell activity.

Genes annotated directly (1):
- EXTL3 (exostosin like glycosyltransferase 3): enables, IDA (part of positive regulation of keratinocyte proliferation; part of positive regulation of phosphatidylinositol 3-kinase/protein kinase B signal transduction) PMID:22727489; IDA (part of negative regulation of keratinocyte differentiation; part of positive regulation of phosphatidylinositol 3-kinase/protein kinase B signal transduction) PMID:22727489; IDA (part of positive regulation of phosphatidylinositol 3-kinase/protein kinase B signal transduction; part of negative regulation of inflammatory response to wounding) PMID:27830702; ISS (part of negative regulation of inflammatory response; part of negative regulation of cytokine production involved in inflammatory response; occurs in epithelial cell of lung; occurs in plasma membrane); 2 more

Genes annotated directly: enables, IEA (9):
FSHR LGR4 TSHR RXFP2 GNRHR2 GNRHR LGR6 LGR5 LHCGR

Further genes annotated to more specific terms (12):
ADIPOR1, ADIPOR2, AMHR2, CMKLR1, CMKLR2, GPR173, IGF1R, INSR, INSRR, MCHR1, MCHR2, PAX8

Identifier: GO:0016500
Parent terms: is a signaling receptor activity
Child terms with annotated genes: follicle-stimulating hormone receptor activity (1); luteinizing hormone receptor activity (1); gonadotropin-releasing hormone receptor activity (3); thyroid-stimulating hormone receptor activity (2); insulin receptor activity (3); melanin-concentrating hormone receptor activity (2); choriogonadotropin hormone receptor activity (1); adipokinetic hormone receptor activity (4); anti-Mullerian hormone receptor activity (1)
